Organism: Homo sapiens
Source: Enrichr library Rare Diseases AutoRIF Gene Lists
Set type: genes associated with a disease
Resource: https://amp.pharm.mssm.edu/geneshot/

Genes (111):
- ACR (acrosin)
- VIP (vasoactive intestinal peptide)
- C5 (complement C5)
- KY (kyphoscoliosis peptidase)
- BID (BH3 interacting domain death agonist)
- BRCA2 (BRCA2 DNA repair associated)
- CAPS (calcyphosine)
- NRM (nurim)
- MTOR (mechanistic target of rapamycin kinase)
- FOXP3 (forkhead box P3)
- BAX (BCL2 associated X, apoptosis regulator)
- APOE (apolipoprotein E)
- EGF (epidermal growth factor)
- HP (haptoglobin)
- BAD (BCL2 associated agonist of cell death)
- MAK (male germ cell associated kinase)
- KIT (KIT proto-oncogene, receptor tyrosine kinase)
- UGT1A6 (UDP glucuronosyltransferase family 1 member A6)
- MARCO (macrophage receptor with collagenous structure)
- CD4 (CD4 molecule)
- BIN1 (bridging integrator 1)
- FH (fumarate hydratase)
- APP (amyloid beta precursor protein)
- CLU (clusterin)
- IL10 (interleukin 10)
- KRAS (KRas proto-oncogene, GTPase)
- GALE (UDP-galactose-4-epimerase)
- MAPT (microtubule associated protein tau)
- TOX (thymocyte selection associated high mobility group box)
- ABCA7 (ATP binding cassette subfamily A member 7)
- PICALM (phosphatidylinositol binding clathrin assembly protein)
- ANG (angiogenin)
- CDA (cytidine deaminase)
- SIRT1 (sirtuin 1)
- MAL (mal, T cell differentiation protein (MAL blood group))
- ABCC2 (ATP binding cassette subfamily C member 2)
- CR1 (complement C3b/C4b receptor 1 (Knops blood group))
- ADRB2 (adrenoceptor beta 2)
- HMOX1 (heme oxygenase 1)
- CYP19A1 (cytochrome P450 family 19 subfamily A member 1)
- SCD (stearoyl-CoA desaturase)
- SRC (SRC proto-oncogene, non-receptor tyrosine kinase)
- IL13 (interleukin 13)
- REN (renin)
- POMC (proopiomelanocortin)
- ADRB1 (adrenoceptor beta 1)
- TLE5 (TLE family member 5, transcriptional modulator)
- PTGS2 (prostaglandin-endoperoxide synthase 2)
- TG (thyroglobulin)
- TREM2 (triggering receptor expressed on myeloid cells 2)
- FOS (Fos proto-oncogene, AP-1 transcription factor subunit)
- STAT3 (signal transducer and activator of transcription 3)
- CXCL12 (C-X-C motif chemokine ligand 12)
- CRP (C-reactive protein)
- PIP (prolactin induced protein)
- NF1 (neurofibromin 1)
- PDGFB (platelet derived growth factor subunit B)
- RHO (rhodopsin)
- TLR4 (toll like receptor 4)
- TGFB1 (transforming growth factor beta 1)
- HLA-DRB1 (major histocompatibility complex, class II, DR beta 1)
- SMAD2 (SMAD family member 2)
- MKI67 (marker of proliferation Ki-67)
- STS (steroid sulfatase)
- CD40 (CD40 molecule)
- EGFR (epidermal growth factor receptor)
- ARC (activity regulated cytoskeleton associated protein)
- UGT1A7 (UDP glucuronosyltransferase family 1 member A7)
- VWF (von Willebrand factor)
- IL17C (interleukin 17C)
- BRAF (B-Raf proto-oncogene, serine/threonine kinase)
- C3 (complement C3)
- MGMT (O-6-methylguanine-DNA methyltransferase)
- POLE (DNA polymerase epsilon, catalytic subunit)
- GAN (gigaxonin)
- BRCA1 (BRCA1 DNA repair associated)
- MBP (myelin basic protein)
- AHR (aryl hydrocarbon receptor)
- BACE1 (beta-secretase 1)
- CXCR4 (C-X-C motif chemokine receptor 4)
- FEV (FEV transcription factor, ETS family member)
- MOS (MOS proto-oncogene, serine/threonine kinase)
- IL6 (interleukin 6)
- BCR (BCR activator of RhoGEF and GTPase)
- PTEN (phosphatase and tensin homolog)
- HBA1 (hemoglobin subunit alpha 1)
- CASP3 (caspase 3)
- ACE (angiotensin I converting enzyme)
- FAS (Fas cell surface death receptor)
- ITCH (itchy E3 ubiquitin protein ligase)
- DSG1 (desmoglein 1)
- ABO (ABO, alpha 1-3-N-acetylgalactosaminyltransferase and alpha 1-3-galactosyltransferase)
- HLA-A (major histocompatibility complex, class I, A)
- TP53 (tumor protein p53)
- CDKN2A (cyclin dependent kinase inhibitor 2A)
- MYC (MYC proto-oncogene, bHLH transcription factor)
- PRKN (parkin RBR E3 ubiquitin protein ligase)
- CAD (carbamoyl-phosphate synthetase 2, aspartate transcarbamylase, and dihydroorotase)
- TNF (tumor necrosis factor)
- FRY (FRY microtubule binding protein)
- UBC (ubiquitin C)
- ERBB2 (erb-b2 receptor tyrosine kinase 2)
- UGT1A1 (UDP glucuronosyltransferase family 1 member A1)
- SRI (sorcin)
- CIC (capicua transcriptional repressor)
- TYR (tyrosinase)
- CHIA (chitinase acidic)
- DSE (dermatan sulfate epimerase)
- C2 (complement C2)
- G6PD (glucose-6-phosphate dehydrogenase)
- NODAL (nodal growth differentiation factor)

Set: Congenital nonhemolytic jaundice
